Organism: Arabidopsis thaliana
Source: Plant Cistrome DAP-seq (O'Malley et al. 2016) (part 1 of 3)
Assay: DAP-seq on native, methylated leaf genomic DNA
Peaks: 19106
Target rule: peak summit from 1,000 bp upstream to 200 bp downstream of the gene start

Genes with a peak near their start (6666):
3BETAHSD/D1, 3xHMG-box1, 4CL3, A/N-InvB, A/N-InvF, AACT1, AAP3, AAP7, AAP8, AAS, AATP1, ABA4, ABCA1, ABCA10, ABCA2, ABCA8, ABCA9, ABCB1, ABCB14, ABCB20, ABCB22, ABCB7, ABCC10, ABCC11, ABCC2,
ABCC7, ABCE1, ABCF5, ABCG1, ABCG18, ABCG2, ABCG20, ABCG24, ABCG25, ABCG29, ABCG3, ABCG32, ABCG33, ABCG37, ABCG38, ABCI16, ABCI21, ABCI8, ABF2, ABI2, ABI3, ABI4, ABI5, ABIL1, ABO6,
ABP1, ACA.l, ACA11, ACA2, ACA6, ACA8, ACBP2, ACC1, ACD11, ACD2, ACDO1, ACHT3, ACHT5, ACLA-3, ACLB-2, ACO2, ACOS5, ACP3, ACR4, ACR5, ACR7, ACS2, ACS4, ACS5, ACS6,
ACT12, ACT8, ACX3, ACX5, ADC2, ADCL, ADF10, ADF11, ADF9, ADL6, ADS1, ADT2, AER, AFB4, AFH1, AFH14, AFP2, AFP3, AG, AGB1, AGC1.7, AGD13, AGD8, AGF2, AGK2,
AGL104, AGL14, AGL21, AGL23, AGL29, AGL33, AGL48, AGL49, AGL50, AGL53, AGL55, AGL56, AGL57, AGL65, AGL67, AGL79, AGL81, AGL85, AGL86, AGL87, AGL89, AGL92, AGO1, AGO6, AGP11,
AGP12, AGP14, AGP17, AGP2, AGP23, AGP24, AGP25, AGP40, AGP7, AHL1, AHL18, AHL19, AHL20, AHP1, AIF1, AILP1, AIP2, AIR1, AIR9, AKR4C8, AL1, AlaAT1, ALATS, ALB1, ALDH2B4,
ALDH3F1, ALDH3H1, ALDH5F1, ALE2, ALG10, ALMT1, ALMT6, ALPHA-VPE, ALY2, AMK2, AMSH3, AMT1;3, ANAC026, ANAC087, ANN6, ANTR2, AO, AOC1, AOC2, AOC4, AOP1, AP4.3A, APC6, APD1, APEM9,
APK2A, APL1, APL3, APM1, APO3, APR1, APRL5, APRR2, APS1, APS2, APS3, APT1, APT3, APT4, APY1, APY2, ARA12, ARA6, ARA7, ARC5, ARCK1, ARD3, ARF1, ARF13, ARF16,
ARF18, ARF19, ARF22, ARF4, ARF6, ARFA1D, ARFB1B, ARFB1C, ARG1, ARI11, ARI12, ARI16, ARI4, ARLA1C, ARP, ARP5, ARP7, ARR11, ARR9, ARSK1, AS1, ASA1, ASA2, ASD2, ASE1,
ASE2, ASG1, ASL1, ASL5, ASL9, ASML2, ASP3, ASP4, ASPGB1, AST91, AT-HSFB2B, AT-IE, At17.1, AT1G01100, AT1G01260, AT1G01305, AT1G01540, AT1G01640, AT1G01660, AT1G01910, AT1G01980, AT1G02030, AT1G02270, AT1G02380, AT1G02460,
AT1G02540, AT1G02550, AT1G02570, AT1G02610, AT1G02620, AT1G02650, AT1G02660, AT1G02670, AT1G02700, AT1G02710, AT1G02816, AT1G02952, AT1G02965, AT1G02990, AT1G03030, AT1G03040, AT1G03050, AT1G03070, AT1G03140, AT1G03220, AT1G03230, AT1G03260, AT1G03270, AT1G03280, AT1G03290,
AT1G03320, AT1G03390, AT1G03700, AT1G03730, AT1G03920, AT1G04000, AT1G04171, AT1G04360, AT1G04390, AT1G04645, AT1G04650, AT1G04680, AT1G04830, AT1G05020, AT1G05205, AT1G05220, AT1G05290, AT1G05330, AT1G05340, AT1G05440, AT1G05577, AT1G05640, AT1G05730, AT1G05770, AT1G05785,
AT1G05835, AT1G05860, AT1G05870, AT1G05950, AT1G05970, AT1G05980, AT1G06050, AT1G06060, AT1G06070, AT1G06148, AT1G06149, AT1G06170, AT1G06210, AT1G06265, AT1G06330, AT1G06630, AT1G06690, AT1G06710, AT1G06720, AT1G06730, AT1G06960, AT1G07128, AT1G07135, AT1G07200, AT1G07280,
AT1G07330, AT1G07680, AT1G07690, AT1G07747, AT1G07750, AT1G07860, AT1G07990, AT1G08040, AT1G08120, AT1G08440, AT1G08590, AT1G08985, AT1G09060, AT1G09195, AT1G09390, AT1G09625, AT1G09640, AT1G09812, AT1G09932, AT1G09980, AT1G10000, AT1G10095, AT1G10120, AT1G10140, AT1G10280,
AT1G10340, AT1G10400, AT1G10410, AT1G10440, AT1G10650, AT1G10657, AT1G10717, AT1G10720, AT1G10750, AT1G10780, AT1G10790, AT1G10850, AT1G11030, AT1G11040, AT1G11050, AT1G11100, AT1G11110, AT1G11112, AT1G11120, AT1G11170, AT1G11200, AT1G11220, AT1G11320, AT1G11360, AT1G11410,
AT1G11510, AT1G11520, AT1G11540, AT1G11550, AT1G11608, AT1G11655, AT1G11670, AT1G11684, AT1G11700, AT1G11730, AT1G11920, AT1G11925, AT1G12010, AT1G12015, AT1G12190, AT1G12244, AT1G12411, AT1G12423, AT1G12440, AT1G12450, AT1G12470, AT1G12490, AT1G12530, AT1G12540, AT1G12570,
AT1G12660, AT1G12665, AT1G12672, AT1G12810, AT1G12930, AT1G13190, AT1G13340, AT1G13370, AT1G13410, AT1G13448, AT1G13470, AT1G13605, AT1G13608, AT1G13609, AT1G13630, AT1G13635, AT1G13730, AT1G13750, AT1G13755, AT1G13850, AT1G13940, AT1G14120, AT1G14170, AT1G14390, AT1G14430,
AT1G14460, AT1G14470, AT1G14570, AT1G14580, AT1G14630, AT1G14640, AT1G14755, AT1G14810, AT1G14910, AT1G14930, AT1G14950, AT1G15030, AT1G15090, AT1G15165, AT1G15170, AT1G15400, AT1G15420, AT1G15430, AT1G15530, AT1G15540, AT1G15650, AT1G15730, AT1G15740, AT1G15757, AT1G15760,
AT1G15772, AT1G15850, AT1G15860, AT1G15940, AT1G15970, AT1G16170, AT1G16260, AT1G16270, AT1G16310, AT1G16430, AT1G16630, AT1G16635, AT1G16640, AT1G16670, AT1G16740, AT1G16760, AT1G16770, AT1G16840, AT1G16940, AT1G17145, AT1G17230, AT1G17285, AT1G17310, AT1G17330, AT1G17360,
AT1G17400, AT1G17410, AT1G17450, AT1G17500, AT1G17510, AT1G17615, AT1G17960, AT1G17970, AT1G18160, AT1G18265, AT1G18530, AT1G18660, AT1G18735, AT1G18780, AT1G18980, AT1G19010, AT1G19060, AT1G19070, AT1G19115, AT1G19320, AT1G19330, AT1G19390, AT1G19650, AT1G19880, AT1G19960,
AT1G20065, AT1G20120, AT1G20132, AT1G20170, AT1G20180, AT1G20240, AT1G20250, AT1G20310, AT1G20360, AT1G20405, AT1G20540, AT1G20550, AT1G20690, AT1G20750, AT1G20816, AT1G20823, AT1G20920, AT1G21060, AT1G21065, AT1G21080, AT1G21280, AT1G21281, AT1G21327, AT1G21420, AT1G21475,
AT1G21520, AT1G21529, AT1G21550, AT1G21560, AT1G21610, AT1G21651, AT1G21660, AT1G21810, AT1G21866, AT1G22030, AT1G22040, AT1G22060, AT1G22065, AT1G22140, AT1G22160, AT1G22170, AT1G22320, AT1G22403, AT1G22410, AT1G22540, AT1G22610, AT1G22630, AT1G22680, AT1G22690, AT1G22700,
AT1G22730, AT1G22790, AT1G22810, AT1G22900, AT1G22910, AT1G22930, AT1G22980, AT1G23070, AT1G23120, AT1G23170, AT1G23200, AT1G23510, AT1G23650, AT1G23680, AT1G23690, AT1G23710, AT1G23720, AT1G23770, AT1G24010, AT1G24030, AT1G24095, AT1G24145, AT1G24148, AT1G24220, AT1G24250,
AT1G24265, AT1G24310, AT1G24320, AT1G24330, AT1G24350, AT1G24360, AT1G24420, AT1G24485, AT1G24570, AT1G24575, AT1G24600, AT1G24735, AT1G25300, AT1G25422, AT1G25472, AT1G25480, AT1G25500, AT1G25550, AT1G25570, AT1G26130, AT1G26190, AT1G26200, AT1G26218, AT1G26320, AT1G26350,
AT1G26410, AT1G26450, AT1G26490, AT1G26500, AT1G26515, AT1G26520, AT1G26580, AT1G26610, AT1G26620, AT1G26720, AT1G26740, AT1G26762, AT1G26798, AT1G26799, AT1G26815, AT1G26930, AT1G26970, AT1G27040, AT1G27090, AT1G27210, AT1G27213, AT1G27250, AT1G27300, AT1G27410, AT1G27420,
AT1G27461, AT1G27610, AT1G27620, AT1G27660, AT1G27700, AT1G27710, AT1G27752, AT1G27921, AT1G27930, AT1G27990, AT1G28020, AT1G28030, AT1G28060, AT1G28080, AT1G28090, AT1G28135, AT1G28180, AT1G28250, AT1G28260, AT1G28310, AT1G28410, AT1G28570, AT1G28630, AT1G28700, AT1G28710,
AT1G28740, AT1G28750, AT1G28770, AT1G28780, AT1G29010, AT1G29025, AT1G29041, AT1G29120, AT1G29160, AT1G29220, AT1G29520, AT1G29550, AT1G29600, AT1G29640, AT1G29770, AT1G29880, AT1G29980, AT1G30050, AT1G30130, AT1G30160, AT1G30170, AT1G30260, AT1G30282, AT1G30350, AT1G30440,
AT1G30455, AT1G30475, AT1G30710, AT1G30755, AT1G30757, AT1G30814, AT1G30830, AT1G30880, AT1G30910, AT1G30920, AT1G31130, AT1G31150, AT1G31175, AT1G31370, AT1G31450, AT1G31490, AT1G31760, AT1G31870, AT1G32030, AT1G32140, AT1G32385, AT1G32660, AT1G32670, AT1G32700, AT1G32710,
AT1G32740, AT1G32760, AT1G32780, AT1G32930, AT1G33020, AT1G33070, AT1G33090, AT1G33100, AT1G33260, AT1G33370, AT1G33430, AT1G33440, AT1G33470, AT1G33490, AT1G33500, AT1G33530, AT1G33600, AT1G33607, AT1G33610, AT1G33709, AT1G33710, AT1G33750, AT1G33760, AT1G33780, AT1G33790,
AT1G33820, AT1G33860, AT1G33870, AT1G33890, AT1G34046, AT1G34060, AT1G34150, AT1G34315, AT1G34350, AT1G34392, AT1G34419, AT1G34420, AT1G34490, AT1G35183, AT1G35250, AT1G35333, AT1G35365, AT1G35420, AT1G35510, AT1G35560, AT1G36390, AT1G36510, AT1G36950, AT1G36970, AT1G37000,
AT1G41920, AT1G42120, AT1G42430, AT1G42440, AT1G42480, AT1G42525, AT1G42700, AT1G43000, AT1G43010, AT1G43145, AT1G43320, AT1G43330, AT1G43415, AT1G43580, AT1G43665, AT1G43690, AT1G43900, AT1G43910, AT1G44020, AT1G44125, AT1G44542, AT1G44674, AT1G44790, AT1G44820, AT1G44835,
AT1G45010, AT1G45163, AT1G45170, AT1G45180, AT1G45230, AT1G45688, AT1G46554, AT1G47271, AT1G47280, AT1G47497, AT1G47540, AT1G47578, AT1G47790, AT1G47800, AT1G47813, AT1G47830, AT1G47940, AT1G47970, AT1G47980, AT1G48010, AT1G48180, AT1G48190, AT1G48195, AT1G48325, AT1G48330,
AT1G48360, AT1G48405, AT1G48530, AT1G48580, AT1G48610, AT1G48650, AT1G48745, AT1G48800, AT1G48860, AT1G48912, AT1G49050, AT1G49150, AT1G49260, AT1G49290, AT1G49330, AT1G49350, AT1G49360, AT1G49390, AT1G49475, AT1G49580, AT1G49750, AT1G49790, AT1G49800, AT1G49850, AT1G49900,
AT1G50000, AT1G50080, AT1G50100, AT1G50220, AT1G50325, AT1G50380, AT1G50410, AT1G50570, AT1G50603, AT1G50650, AT1G50670, AT1G50680, AT1G50690, AT1G50720, AT1G50830, AT1G50920, AT1G51000, AT1G51020, AT1G51040, AT1G51090, AT1G51110, AT1G51270, AT1G51355, AT1G51650, AT1G51670,
AT1G51720, AT1G51805, AT1G51820, AT1G51870, AT1G51890, AT1G51900, AT1G51970, AT1G52155, AT1G52300, AT1G52310, AT1G52370, AT1G52460, AT1G52560, AT1G52565, AT1G52590, AT1G52600, AT1G52670, AT1G52680, AT1G52695, AT1G52710, AT1G52720, AT1G52770, AT1G52905, AT1G52910, AT1G53040,
AT1G53060, AT1G53110, AT1G53163, AT1G53180, AT1G53400, AT1G53440, AT1G53530, AT1G53541, AT1G53610, AT1G53620, AT1G53633, AT1G53640, AT1G53660, AT1G53785, AT1G53790, AT1G53800, AT1G53801, AT1G53980, AT1G54010, AT1G54110, AT1G54217, AT1G54310, AT1G54380, AT1G54400, AT1G54410,
AT1G54420, AT1G54720, AT1G54740, AT1G54775, AT1G54820, AT1G54840, AT1G54850, AT1G54880, AT1G54890, AT1G54920, AT1G55030, AT1G55045, AT1G55207, AT1G55210, AT1G55220, AT1G55230, AT1G55290, AT1G55360, AT1G55450, AT1G55460, AT1G55615, AT1G55660, AT1G55680, AT1G55690, AT1G55915,
AT1G55950, AT1G56030, AT1G56230, AT1G56233, AT1G56242, AT1G56300, AT1G56418, AT1G56520, AT1G56530, AT1G56660, AT1G56690, AT1G56730, AT1G57565, AT1G57610, AT1G57613, AT1G57630, AT1G57670, AT1G57690, AT1G57700, AT1G57720, AT1G57760, AT1G57775, AT1G57860, AT1G58025, AT1G58120,
AT1G58122, AT1G58170, AT1G58310, AT1G58400, AT1G58410, AT1G58590, AT1G59660, AT1G59790, AT1G59800, AT1G59833, AT1G59850, AT1G59860, AT1G59865, AT1G59920, AT1G60000, AT1G60070, AT1G60200, AT1G60240, AT1G60370, AT1G60400, AT1G60410, AT1G60420, AT1G60525, AT1G60545, AT1G60560,
AT1G60570, AT1G60630, AT1G60890, AT1G60995, AT1G61090, AT1G61100, AT1G61150, AT1G61255, AT1G61260, AT1G61310, AT1G61320, AT1G61330, AT1G61350, AT1G61370, AT1G61400, AT1G61480, AT1G61660, AT1G61700, AT1G61770, AT1G61840, AT1G61920, AT1G61930, AT1G61970, AT1G62045, AT1G62170,
AT1G62210, AT1G62330, AT1G62370, AT1G62410, AT1G62422, AT1G62520, AT1G62530, AT1G62660, AT1G62680, AT1G62690, AT1G62760, AT1G62780, AT1G62790, AT1G62880, AT1G62935, AT1G63055, AT1G63057, AT1G63080, AT1G63130, AT1G63170, AT1G63205, AT1G63206, AT1G63220, AT1G63240, AT1G63295,
AT1G63340, AT1G63410, AT1G63470, AT1G63480, AT1G63535, AT1G63540, AT1G63580, AT1G63590, AT1G63600, AT1G63640, AT1G63750, AT1G63810, AT1G63840, AT1G63960, AT1G64235, AT1G64290, AT1G64330, AT1G64380, AT1G64405, AT1G64470, AT1G64500, AT1G64530, AT1G64540, AT1G64610, AT1G64618,
AT1G64650, AT1G64710, AT1G65000, AT1G65010, AT1G65150, AT1G65160, AT1G65200, AT1G65240, AT1G65250, AT1G65342, AT1G65486, AT1G65690, AT1G65710, AT1G65810, AT1G65920, AT1G65950, AT1G65990, AT1G66000, AT1G66110, AT1G66173, AT1G66190, AT1G66210, AT1G66235, AT1G66290, AT1G66360,
AT1G66460, AT1G66480, AT1G66830, AT1G66852, AT1G66855, AT1G66900, AT1G67035, AT1G67050, AT1G67210, AT1G67238, AT1G67325, AT1G67330, AT1G67540, AT1G67623, AT1G67635, AT1G67650, AT1G67660, AT1G67680, AT1G67690, AT1G67720, AT1G67760, AT1G67780, AT1G67800, AT1G67875, AT1G67880,
AT1G67890, AT1G68140, AT1G68160, AT1G68230, AT1G68240, AT1G68280, AT1G68360, AT1G68390, AT1G68410, AT1G68420, AT1G68440, AT1G68470, AT1G68552, AT1G68700, AT1G68710, AT1G68730, AT1G68820, AT1G68920, AT1G68945, AT1G68960, AT1G69050, AT1G69060, AT1G69170, AT1G69252, AT1G69420,
AT1G69430, AT1G69460, AT1G69470, AT1G69572, AT1G69610, AT1G69680, AT1G69730, AT1G69760, AT1G69790, AT1G69818, AT1G69828, AT1G69840, AT1G69860, AT1G70110, AT1G70120, AT1G70150, AT1G70180, AT1G70200, AT1G70250, AT1G70390, AT1G70470, AT1G70480, AT1G70500, AT1G70590, AT1G70740,
AT1G70949, AT1G70950, AT1G71020, AT1G71110, AT1G71240, AT1G71320, AT1G71420, AT1G71430, AT1G71528, AT1G71680, AT1G71710, AT1G71810, AT1G71828, AT1G71840, AT1G71900, AT1G71910, AT1G72010, AT1G72020, AT1G72030, AT1G72070, AT1G72120, AT1G72180, AT1G72200, AT1G72220, AT1G72240,
AT1G72250, AT1G72290, AT1G72410, AT1G72416, AT1G72490, AT1G72510, AT1G72540, AT1G72570, AT1G72600, AT1G72690, AT1G72720, AT1G72730, AT1G72780, AT1G72820, AT1G72890, AT1G72950, AT1G73020, AT1G73200, AT1G73325, AT1G73400, AT1G73550, AT1G73560, AT1G73570, AT1G73580, AT1G73602,
AT1G73650, AT1G73810, AT1G73820, AT1G73860, AT1G73940, AT1G73970, AT1G74010, AT1G74120, AT1G74140, AT1G74150, AT1G74320, AT1G74360, AT1G74460, AT1G74470, AT1G74545, AT1G74570, AT1G74580, AT1G74790, AT1G74830, AT1G74870, AT1G74990, AT1G75000, AT1G75150, AT1G75160, AT1G75200,
AT1G75210, AT1G75260, AT1G75370, AT1G75620, AT1G75670, AT1G75730, AT1G75770, AT1G75990, AT1G76000, AT1G76010, AT1G76140, AT1G76170, AT1G76250, AT1G76350, AT1G76360, AT1G76370, AT1G76400, AT1G76405, AT1G76460, AT1G76470, AT1G76620, AT1G76720, AT1G76878, AT1G76880, AT1G76940,
AT1G76960, AT1G77090, AT1G77093, AT1G77290, AT1G77310, AT1G77500, AT1G77580, AT1G77610, AT1G77640, AT1G77660, AT1G77670, AT1G77700, AT1G77750, AT1G77830, AT1G77840, AT1G77855, AT1G77930, AT1G77932, AT1G77940, AT1G78060, AT1G78170, AT1G78450, AT1G78460, AT1G78480, AT1G78720,
AT1G78760, AT1G78895, AT1G78910, AT1G78922, AT1G79080, AT1G79120, AT1G79160, AT1G79260, AT1G79290, AT1G79300, AT1G79480, AT1G79520, AT1G79529, AT1G79640, AT1G80000, AT1G80133, AT1G80180, AT1G80430, AT1G80745, AT1G80831, AT1G80850, AT2G01023, AT2G01440, AT2G01460, AT2G01480,
AT2G01510, AT2G01600, AT2G01680, AT2G01710, AT2G01755, AT2G01818, AT2G01913, AT2G01970, AT2G02060, AT2G02170, AT2G02370, AT2G02490, AT2G02515, AT2G02520, AT2G02570, AT2G02590, AT2G02640, AT2G02690, AT2G02700, AT2G02780, AT2G02890, AT2G02900, AT2G02960, AT2G02970, AT2G03010,
AT2G03130, AT2G03280, AT2G03290, AT2G03310, AT2G03330, AT2G03350, AT2G03370, AT2G03380, AT2G03490, AT2G03550, AT2G03560, AT2G03630, AT2G03640, AT2G03667, AT2G03821, AT2G03822, AT2G03913, AT2G03931, AT2G03955, AT2G04037, AT2G04041, AT2G04060, AT2G04063, AT2G04395, AT2G04400,
AT2G04440, AT2G04570, AT2G04622, AT2G04675, AT2G04700, AT2G04750, AT2G04870, AT2G05060, AT2G05370, AT2G05410, AT2G05580, AT2G05635, AT2G05642, AT2G05720, AT2G05760, AT2G05910, AT2G05914, AT2G06000, AT2G06002, AT2G06020, AT2G06420, AT2G06960, AT2G07042, AT2G07170, AT2G07200,
AT2G07290, AT2G09970, AT2G09990, AT2G10557, AT2G10602, AT2G12405, AT2G13126, AT2G13150, AT2G13273, AT2G13290, AT2G13350, AT2G13463, AT2G13623, AT2G14045, AT2G14070, AT2G14095, AT2G14247, AT2G14290, AT2G14390, AT2G14660, AT2G14835, AT2G14900, AT2G14910, AT2G15020, AT2G15029,
AT2G15292, AT2G15318, AT2G15340, AT2G15345, AT2G15560, AT2G15610, AT2G15670, AT2G15730, AT2G15760, AT2G15780, AT2G16005, AT2G16016, AT2G16019, AT2G16020, AT2G16200, AT2G16210, AT2G16220, AT2G16340, AT2G16380, AT2G16460, AT2G16575, AT2G16586, AT2G16730, AT2G16750, AT2G16835,
AT2G16860, AT2G16880, AT2G16881, AT2G16900, AT2G16955, AT2G16960, AT2G17036, AT2G17050, AT2G17070, AT2G17080, AT2G17280, AT2G17305, AT2G17410, AT2G17540, AT2G17705, AT2G17845, AT2G17990, AT2G18190, AT2G18210, AT2G18240, AT2G18320, AT2G18330, AT2G18530, AT2G18560, AT2G18630,
AT2G18670, AT2G18721, AT2G18735, AT2G18780, AT2G18900, AT2G18910, AT2G18938, AT2G18940, AT2G19180, AT2G19210, AT2G19220, AT2G19240, AT2G19340, AT2G19350, AT2G19360, AT2G19460, AT2G19700, AT2G19710, AT2G19780, AT2G19796, AT2G19893, AT2G19910, AT2G19920, AT2G19970, AT2G20080,
AT2G20150, AT2G20250, AT2G20280, AT2G20450, AT2G20453, AT2G20560, AT2G20595, AT2G20597, AT2G20605, AT2G20618, AT2G20619, AT2G20670, AT2G20720, AT2G21130, AT2G21188, AT2G21195, AT2G21230, AT2G21250, AT2G21300, AT2G21385, AT2G21420, AT2G21465, AT2G21560, AT2G21580, AT2G21640,
AT2G21655, AT2G21670, AT2G21680, AT2G21980, AT2G22050, AT2G22060, AT2G22100, AT2G22180, AT2G22201, AT2G22220, AT2G22320, AT2G22380, AT2G22420, AT2G22460, AT2G22482, AT2G22600, AT2G22720, AT2G22750, AT2G22795, AT2G22802, AT2G22807, AT2G22890, AT2G22930, AT2G22941, AT2G23040,
AT2G23093, AT2G23120, AT2G23149, AT2G23200, AT2G23300, AT2G23520, AT2G23540, AT2G23672, AT2G23780, AT2G23840, AT2G23945, AT2G23950, AT2G23960, AT2G24020, AT2G24030, AT2G24060, AT2G24130, AT2G24170, AT2G24255, AT2G24280, AT2G24285, AT2G24290, AT2G24330, AT2G24360, AT2G24460,
AT2G24510, AT2G24530, AT2G24580, AT2G24615, AT2G24617, AT2G24700, AT2G24755, AT2G24800, AT2G24810, AT2G24950, AT2G25050, AT2G25052, AT2G25130, AT2G25190, AT2G25220, AT2G25310, AT2G25330, AT2G25400, AT2G25409, AT2G25420, AT2G25430, AT2G25460, AT2G25482, AT2G25565, AT2G25590,
AT2G25640, AT2G25670, AT2G25720, AT2G25735, AT2G25737, AT2G25790, AT2G25920, AT2G25950, AT2G26030, AT2G26050, AT2G26110, AT2G26120, AT2G26130, AT2G26240, AT2G26380, AT2G26450, AT2G26470, AT2G26500, AT2G26850, AT2G26882, AT2G26920, AT2G27180, AT2G27228, AT2G27260, AT2G27270,
AT2G27290, AT2G27315, AT2G27330, AT2G27340, AT2G27420, AT2G27505, AT2G27560, AT2G27570, AT2G27590, AT2G27670, AT2G27680, AT2G27700, AT2G27710, AT2G27980, AT2G28010, AT2G28060, AT2G28080, AT2G28120, AT2G28200, AT2G28220, AT2G28240, AT2G28310, AT2G28360, AT2G28370, AT2G28400,
AT2G28410, AT2G28510, AT2G28590, AT2G28680, AT2G28690, AT2G28725, AT2G28990, AT2G29040, AT2G29065, AT2G29220, AT2G29340, AT2G29430, AT2G29500, AT2G29510, AT2G29605, AT2G29620, AT2G29780, AT2G29790, AT2G29995, AT2G30000, AT2G30020, AT2G30105, AT2G30160, AT2G30220, AT2G30460,
AT2G30480, AT2G30550, AT2G30615, AT2G30620, AT2G30670, AT2G30700, AT2G30730, AT2G30740, AT2G30840, AT2G30850, AT2G30890, AT2G30940, AT2G30990, AT2G31005, AT2G31018, AT2G31040, AT2G31050, AT2G31100, AT2G31110, AT2G31130, AT2G31215, AT2G31218, AT2G31220, AT2G31335, AT2G31370,
AT2G31390, AT2G31410, AT2G31620, AT2G31670, AT2G31700, AT2G31710, AT2G31720, AT2G31790, AT2G31902, AT2G31945, AT2G32140, AT2G32150, AT2G32190, AT2G32200, AT2G32210, AT2G32275, AT2G32280, AT2G32360, AT2G32450, AT2G32785, AT2G32788, AT2G32790, AT2G32870, AT2G32885, AT2G33170,
AT2G33220, AT2G33350, AT2G33390, AT2G33550, AT2G33585, AT2G33680, AT2G33720, AT2G33760, AT2G33845, AT2G34010, AT2G34020, AT2G34040, AT2G34150, AT2G34170, AT2G34280, AT2G34300, AT2G34315, AT2G34350, AT2G34510, AT2G34585, AT2G34590, AT2G34610, AT2G34670, AT2G34910, AT2G35030,
AT2G35040, AT2G35050, AT2G35120, AT2G35140, AT2G35208, AT2G35220, AT2G35382, AT2G35384, AT2G35387, AT2G35390, AT2G35410, AT2G35580, AT2G35585, AT2G35605, AT2G35680, AT2G35820, AT2G35830, AT2G36090, AT2G36110, AT2G36210, AT2G36220, AT2G36430, AT2G36470, AT2G36540, AT2G36710,
AT2G36724, AT2G36940, AT2G37050, AT2G37100, AT2G37130, AT2G37190, AT2G37200, AT2G37220, AT2G37580, AT2G37585, AT2G37600, AT2G37670, AT2G37800, AT2G37810, AT2G37820, AT2G37840, AT2G37880, AT2G37980, AT2G38030, AT2G38070, AT2G38350, AT2G38430, AT2G38480, AT2G38610, AT2G38680,
AT2G38970, AT2G39000, AT2G39020, AT2G39100, AT2G39160, AT2G39210, AT2G39320, AT2G39410, AT2G39440, AT2G39490, AT2G39630, AT2G39640, AT2G39851, AT2G39860, AT2G39870, AT2G39950, AT2G39960, AT2G39980, AT2G40008, AT2G40050, AT2G40205, AT2G40230, AT2G40270, AT2G40390, AT2G40400,
AT2G40435, AT2G40440, AT2G40520, AT2G40560, AT2G40570, AT2G40600, AT2G40620, AT2G40630, AT2G40720, AT2G40745, AT2G40760, AT2G40910, AT2G40920, AT2G40995, AT2G41020, AT2G41231, AT2G41233, AT2G41312, AT2G41330, AT2G41380, AT2G41445, AT2G41550, AT2G41640, AT2G41705, AT2G41800,
AT2G41810, AT2G41820, AT2G41830, AT2G41835, AT2G41905, AT2G41910, AT2G41920, AT2G41930, AT2G42005, AT2G42040, AT2G42100, AT2G42140, AT2G42220, AT2G42460, AT2G42480, AT2G42485, AT2G42550, AT2G42885, AT2G42930, AT2G42960, AT2G43018, AT2G43150, AT2G43255, AT2G43260, AT2G43261,
AT2G43270, AT2G43300, AT2G43390, AT2G43540, AT2G43560, AT2G43600, AT2G43745, AT2G43795, AT2G43890, AT2G44070, AT2G44090, AT2G44140, AT2G44230, AT2G44340, AT2G44370, AT2G44380, AT2G44430, AT2G44581, AT2G44600, AT2G44670, AT2G44760, AT2G44770, AT2G44940, AT2G45040, AT2G45060,
AT2G45290, AT2G45460, AT2G45730, AT2G45750, AT2G45840, AT2G45850, AT2G45910, AT2G45920, AT2G45990, AT2G46000, AT2G46140, AT2G46190, AT2G46192, AT2G46308, AT2G46420, AT2G46494, AT2G46550, AT2G46620, AT2G46690, AT2G46780, AT2G46900, AT2G47115, AT2G47120, AT2G47280, AT2G47330,
AT2G47340, AT2G47500, AT2G47820, AT2G47880, AT2G48075, AT3G01060, AT3G01085, AT3G01210, AT3G01250, AT3G01270, AT3G01310, AT3G01325, AT3G01328, AT3G01490, AT3G01570, AT3G01572, AT3G01660, AT3G01690, AT3G01705, AT3G01750, AT3G01800, AT3G01880, AT3G01890, AT3G01960, AT3G01961,
AT3G02060, AT3G02120, AT3G02160, AT3G02360, AT3G02390, AT3G02420, AT3G02430, AT3G02500, AT3G02560, AT3G02750, AT3G02810, AT3G02820, AT3G02960, AT3G03070, AT3G03100, AT3G03160, AT3G03280, AT3G03305, AT3G03360, AT3G03405, AT3G03410, AT3G03420, AT3G03440, AT3G03500, AT3G03590,
AT3G03700, AT3G03726, AT3G03730, AT3G03770, AT3G03773, AT3G03790, AT3G03826, AT3G03828, AT3G03940, AT3G04000, AT3G04010, AT3G04250, AT3G04270, AT3G04360, AT3G04470, AT3G04480, AT3G04485, AT3G04540, AT3G04750, AT3G04850, AT3G04855, AT3G04860, AT3G04900, AT3G04903, AT3G04930,
AT3G04960, AT3G04970, AT3G05150, AT3G05155, AT3G05160, AT3G05165, AT3G05180, AT3G05190, AT3G05220, AT3G05250, AT3G05320, AT3G05470, AT3G05560, AT3G05570, AT3G05610, AT3G05741, AT3G05746, AT3G05770, AT3G05910, AT3G05935, AT3G05950, AT3G06105, AT3G06125, AT3G06145, AT3G06180

Regulon: AT5G60130 binding targets
Family: ABI3VP1
Product: AP2/B3-like transcriptional factor family protein
GEO sample: GSM1925005
